PMC4170139 F4
Homo sapiens, Enrichr library PFOCR Pathways 2023

Study: PMC4170139
Set type: genes read from a pathway figure of a published paper
Resource: https://pfocr.wikipathways.org/

Genes (18):
- MYD88 (MYD88 innate immune signal transduction adaptor)
- TRAF6 (TNF receptor associated factor 6)
- BCL10 (BCL10 immune signaling adaptor)
- SNAP23 (synaptosome associated protein 23)
- GAB2 (GRB2 associated binding protein 2)
- MAL (mal, T cell differentiation protein (MAL blood group))
- JUN (Jun proto-oncogene, AP-1 transcription factor subunit)
- LAT (linker for activation of T cells)
- SYK (spleen associated tyrosine kinase)
- LYN (LYN proto-oncogene, Src family tyrosine kinase)
- GRB2 (growth factor receptor bound protein 2)
- FOS (Fos proto-oncogene, AP-1 transcription factor subunit)
- PDK1 (pyruvate dehydrogenase kinase 1)
- FYN (FYN proto-oncogene, Src family tyrosine kinase)
- HIF1A (hypoxia inducible factor 1 subunit alpha)
- MTOR (mechanistic target of rapamycin kinase)
- RELA (RELA proto-oncogene, NF-kB subunit)
- TNF (tumor necrosis factor)
